sh2b1
Homo sapiens, Harmonizome dataset GeneRIF Biological Term Annotations

SH2B adaptor protein 1. This gene encodes a member of the SH2-domain containing mediators family. The encoded protein mediates activation of various kinases and may function in cytokine and growth factor receptor signaling and cellular transformation. Alternatively spliced transcript variants have been described. [provided by RefSeq, Mar 2009] (NCBI Entrez Gene Database, 25970)

Set type: biological term
Association: gene-biological term associations from literature-supported statements describing functions of genes
Measurement: association by literature curation

Genes (18):
BDNF, MTCH2, KCTD15, APOBR, MAF, FTO, PRRC2A, SH2B1, STAT3, LEPR, SEC16B, FAIM2, PCSK1, TMEM18, MC4R, NOS3, NEGR1, LRP5
